Set: MP_DECREASED_PITUITARY_HORMONE_LEVEL
Species: Mus musculus
Database: MSigDB 2026.2.Mm, Mammalian Phenotype Ontology
Description: less than the expected amount of any of the pituitary hormones in the blood or tissues
Exact source: MP:0003972

Members (107):
a, Acvr2a, Adcyap1, Amh, Ar, Avpr1b, Bicra, Brs3, Ccdc6, Cdk4, Cga, Chd7, Clock, Cort, Cpe, Crebrf, Crtc1, Ctcf, Ddx20, Dio3, Drd2, Egr1, Esr1, Fgf21, Foxn1,
Fshb, Gabrb1, Ggt1, Ghr, Ghrh, Ghrhr, Gnrh1, Gnrhr, Guf1, Hmx3, Igf1, Igsf1, Inha, Insm1, Irs2, Jund, Kiss1r, Lats1, Lep, Lepr, Lhcgr, Lhx3, Lhx4, Lif, Lin28a,
Mark2, Mbd5, Mboat4, Med1, Mir205, Mir205hg, Nhlh2, Nos1, Npc1, Npepps, Npffr1, Nr1h3, Nr3c1, Ntrk2, Nupr1, Otx2, Pax6, Pcsk1, Pcsk2, Pde8b, Pgr, Phf6, Pitx2, Pomc, Pou1f1,
Prl, Prokr2, Prop1, Ptger1, Ptger3, Rasgrf1, Rims2, Serp1, Sirt1, Six6, Slc30a10, Socs2, Sod1, Sox2, Sox3, Sst, St3gal4, Stat3, Stub1, Tac2, Tacr2, Tacr3, Tbx19, Tnfaip3, Trh,
Trhr, Trpc5, Ube2q1, Usp26, Vgf, Vip, Zfhx3
